Compound: PD242557
Species: Homo sapiens
Database: Probes & Drugs

Targets (4):
- ADORA1 (adenosine A1 receptor): biochemical pActivity 5.56
- PARP1 (poly(ADP-ribose) polymerase 1): biochemical pActivity 6.37
- TNKS (tankyrase): biochemical pActivity 6.46
- TNKS2 (tankyrase 2): cellular pActivity 6.27
